Hemangioblasts
Mus musculus, PanglaoDB

Organ: Embryo
Germ layer: Zygote

Other markers (3):
- Etv2 (ets variant 2)
- T (brachyury, T-box transcription factor T)
- Tal1 (T cell acute lymphocytic leukemia 1)
